Organism: Homo sapiens
Source: MSigDB 2026.2.Hs, WikiPathways

Members (36):
ACVR2B, AKT1, AKT1S1, DEPTOR, EIF2B2, EIF4E, FBXO32, GSK3B, IGF1, IGF1R, IGFBP5, ILK, IRS1, ITGB1, MAP1LC3A, MAPKAP1, MLST8, MSTN, MTOR, NEB, NFKB1, PDK1, PIK3CG, PLD1, PPARGC1A,
PRKAB1, PTEN, RICTOR, RPS6KB1, RPTOR, SMAD2, SMAD3, TNFRSF1A, TNFSF9, TRIM63, WASL

Gene set: WP_FACTORS_AND_PATHWAYS_AFFECTING_INSULIN_LIKE_GROWTH_FACTOR_IGF1_AKT_SIGNALING
Factors and pathways affecting insulin like growth factor IGF1 Akt signaling
Exact source: WP3850
